# acquired immunodeficiency syndrome; hiv infections; [x]human immunodeficiency virus disease

Organism: Homo sapiens
Source: Harmonizome dataset GAD Gene-Disease Associations
Set type: disease
Association: gene-disease associations curated from genetic association studies
Measurement: genetic association by data aggregation from genome-wide association and other genetic association studies

disease cluster belonging to disease group infection (Genetic Association Database)

Genes (8):
- CCL3L1 (C-C motif chemokine ligand 3 like 1)
- CCR5 (C-C motif chemokine receptor 5)
- HAVCR1 (hepatitis A virus cellular receptor 1)
- HLA-A (major histocompatibility complex, class I, A)
- HLA-B (major histocompatibility complex, class I, B)
- IFNG (interferon gamma)
- IL12B (interleukin 12B)
- IL4R (interleukin 4 receptor)
